# rpc-1 (DNA-directed RNA polymerase subunit)

Organism: Caenorhabditis elegans
Source: ChIP-Atlas target genes
Method: ChIP-seq peaks within 1 kb of the transcription start site, averaged over public experiments; at most 1,000 genes are listed

Genes ranked by mean peak score (1000):
sre-23, F28H6.7, mrps-28, gst-27, gst-26, bed-1, frm-7, F55C5.17, nhr-255, lact-7, T13C5.6, C14F11.7, C04A11.5, wrt-3, col-85, ZC455.1, chst-1, C41C4.9, Y4C6B.3, mpk-2, pdl-1, fbxl-4, C01C4.3, M04B2.7, cye-1,
snx-17, mom-1, lev-9, T27A3.8, nas-10, T02E1.2, dhs-8, gcy-33, cpr-9, ZK816.3, col-181, haf-9, thum-1, C29F7.2, aqp-9, seld-1, D2096.7, F55A11.6, T25E4.1, try-3, best-9, F31B12.3, ets-5, ints-8, ZC412.5,
ZC412.10, twk-5, mpz-3, dgs-1, C46C2.5, wdr-83, F33G12.3, C04A2.15, col-185, srh-269, srd-44, nduf-9, Y53G8AL.4, K02C4.2, psmd-9, hrpl-1, C44B7.11, unc-58, ppat-1, cyn-3, Y75B12B.11, mdf-2, dos-1, T22A3.12, zhp-3,
rfgp-1, C04C11.25, Y57G11C.22, mpc-1, R07E5.11, ZK1321.4, inft-2, srbc-38, upp-1, Y55F3BR.6, Y38E10A.24, Y38E10A.22, cox-6A, tba-7, K08B5.1, Y38F2AR.12, cfim-2, D1046.2, gasr-8, cutl-23, ckb-3, M02F4.2, T04D3.8, C52G5.2, mma-1,
kvs-3, nfm-1, anmt-2, F02E11.7, ser-2, pcrg-1, E04F6.6, F42F12.14, F42F12.11, tyr-6, twk-13, klp-6, C27A2.12, lim-8, madf-11, wdr-37, twk-10, C03F11.4, lipl-4, tpra-1, rocf-1, pqn-71, nhr-41, ftn-1, pho-4,
sec-15, C28G1.2, grl-26, Y9C9A.8, mltn-9, tyr-3, hint-1, F21C3.7, R04E5.7, unc-7, spe-15, lgc-11, spig-12, egl-17, C24H11.2, C24H11.1, txt-4, stn-2, T28F2.1, C35E7.9, cblc-1, ZK546.2, ZK546.19, srd-43, twk-48,
K05F1.6, F57A10.2, rpn-8, mrps-6, spp-26, Y70C5A.3, Y70C5A.2, F08G2.5, Y82E9BR.18, Y43D4A.5, hecw-1, elmd-1, gcy-35, col-54, T04D3.5, atgp-2, C39D10.1, C53B7.6, W03C9.2, W03C9.1, F22G12.4, mrpl-36, K09C6.2, rbm-34, hrpr-1,
ZK262.2, F43E12.1, C11E4.8, ndx-2, F47E1.1, K09E9.1, B0284.3, Y73F8A.14, Y51H7BR.8, F54H12.10, F02E8.4, sor-3, T19C3.5, ZK154.6, ZK154.5, ZK622.4, smvt-1, F12D9.2, C14B9.3, F14B6.3, C16B8.3, srg-26, rga-2, C06G4.4, idpp-5,
eif-3.G, C25F6.6, sre-13, latd-1, fbxb-3, Y59E1A.4, ZK622.1, grl-3, Y73F8A.13, Y73F8A.12, tag-243, pygl-1, C25H3.7, mig-39, C37A5.7, cyp-43A1, clec-126, Y116A8A.6, Y116A8A.2, Y116A8A.150, ajm-1, srz-58, unc-132, W08A12.2, W09G10.9,
C25F6.1, metl-18, C28G1.10, erp-44.3, F22B7.9, pkd-2, lgc-52, cyp-14A4, ssp-31, aat-3, F59C12.4, Y66D12A.30, Y66D12A.1, lgc-31, ceh-2, K01A12.3, obr-2, F19C6.4, best-8, F23A7.1, ceh-43, F20B6.6, F07G6.5, W01D2.3, C28A5.6,
B0395.3, F08G5.3, ceh-53, snu-23, mans-1, lgc-25, gmap-2, F11C7.6, shc-3, Y7A5A.2, Y7A5A.13, haao-1, ZK380.6, F53E4.1, unc-115, cbl-1, R12C12.7, zfr-1, Y65B4A.2, slfl-3, arrd-17, T12D8.5, T28C12.6, Y54G2A.45, spe-9,
C17D12.5, Y26D4A.21, C17H1.2, Y22D7AL.6, flp-23, dmd-5, F10C1.1, egrh-2, brd-1, K04C2.2, vha-9, Y82E9BL.1, Y43F8B.2, sms-3, T22F3.2, Y40A1A.3, Y105C5B.9, fmi-1, cdh-12, F54C8.6, srt-11, Y65A5A.1, sri-17, K11H12.8, W06G6.20,
W06G6.11, F52E10.4, K11E4.1, K02D3.2, M163.11, spp-13, pals-13, Y40C7B.4, ced-8, bath-46, F20D1.3, R09E10.8, Y54G2A.44, mdt-22, clpp-1, K02E2.1, R11.4, F40H6.5, clc-10, T05A8.8, wdr-31, C04G6.11, F56H6.13, nlp-62, nars-1,
F52E10.2, dylt-2, K03B8.8, F41B5.12, tbx-32, dmd-6, Y57A10C.9, twk-21, tbc-12, lido-17, F42A6.1, Y6D1A.1, F49F1.7, F28H6.8, C16H3.3, slc-9B.2, tbx-31, Y43F8B.28, Y43F8B.17, glb-27, gfrl-1, F36D4.4, W06G6.9, W06G6.17, Y51H4A.938,
C01G10.14, spig-15, srxa-9, ins-37, srf-5, F59E11.2, twk-22, C14A11.2, cutl-28, tag-115, rpl-12, srxa-8, Y54G2A.76, Y17D7C.6, D1025.10, C29E4.15, Y1B5A.1, iffb-1, fbxa-66, eri-7, eri-6, C26H9A.3, nhr-193, F22B8.7, ZK682.7,
tbc-20, F11A10.6, cutl-12, T24A6.1, nhr-70, srv-16, str-56, R11G10.4, ZK1225.5, pghm-1, Y81B9A.1, cwf-19L2, F39F10.2, nhr-150, his-70, Y51H4A.8, srh-170, F16G10.9, clec-215, C25H3.16, T05C7.7, sna-1, F34H10.1, F42A6.5, B0281.3,
Y66H1A.8, abt-2, C15B12.3, pxn-1, mrps-2, mrpl-4, Y53F4B.7, ZC395.5, rei-2, C28C12.1, B0361.11, F56F11.4, F11C7.7, hil-1, F47G3.3, B0554.4, cul-3, zhp-1, F36H9.10, Y67H2A.2, zim-1, K12B6.11, W07G4.2, W02D7.11, M70.1,
F44E5.4, Y38E10A.33, Y53F4B.26, nspa-8, dot-1.2, ZK1053.2, F59A1.18, pud-2.2, str-172, lsy-22, Y62E10A.3, sru-16, C53C11.4, E02H9.3, D1005.5, C55C3.8, R11A5.6, rev-3, C05G5.5, trf-2, C33G3.5, vps-41, pck-2, ears-2, uncp-18,
F41D9.2, str-166, gba-4, aakg-4, zhit-1, T22C1.12, Y80D4G.2, F23A7.8, F23A7.4, Y44A6D.5, acr-5, C29E4.11, srx-28, R148.8, fbxa-52, gtnt-27, prdh-1, Y73F8A.32, T27C5.10, hsp-60, Y22D7AL.10, ifa-3, str-173, Y17G9A.4, zfh-2,
elt-3, D1054.3, C11H1.7, ebp-2, C31E10.11, pod-1, src-2, ZC132.3, noca-1, F46A8.11, ZK662.2, F46A8.5, Y77E11A.12, unc-85, suco-1, W02D3.4, W02D3.13, F44E7.4, F02D10.2, vps-39, C32D5.12, pud-2.1, C06B8.2, Y41E3.13, vsra-1,
F46A8.7, sru-45, Y57G11C.8, Y57G11C.51, nhr-15, atx-2, ecps-1, VW02B12L.2, haf-3, daf-42, set-25, zip-6, shc-1, cutl-20, fbxb-64, ifc-2, Y62H9A.7, mec-6, pes-4, clec-99, ZK39.10, rbg-2, F54E4.4, Y1A5A.1, Y37D8A.6,
ZC262.7, nmr-2, sre-47, npp-18, lido-7, ZC190.8, vps-37, F23H12.7, F23H12.10, T27A8.7, spe-48, spgt-1, lgc-26, fld-1, dnj-29, ndua-2, dsb-2, F26H11.4, mlcd-1, T08B2.4, kvs-2, clec-9, dpf-2, jac-1, fbxb-31,
M151.10, fbxa-75, snt-5, C46F11.4, B0334.10, ztf-26, C44C11.6, F19C7.8, rsf-1, unc-82, nhr-18, T07D10.1, srh-301, sur-5, Y8A9A.2, Y38H6C.8, Y47D3A.32, Y51B9A.5, nas-13, F09E5.8, rnf-121, C16C10.4, Y61B8B.3, Y48G10A.2, F19B2.7,
mrps-14, mage-1, K09A9.6, nmad-1, hach-1, R07H5.16, paf-2, F22H10.3, srh-209, srsx-6, pbs-5, odr-10, M01G12.2, pqn-51, K11D12.14, T01G1.4, Y20F4.4, nssp-91, clc-23, ceh-63, Y43F8B.18, clec-223, Y62H9A.10, Y69A2AR.16, idpp-9,
B0294.3, nhr-126, K08C9.7, T24H7.2, sre-1, B0495.9, ech-1.2, F39G3.3, C08E8.4, K08D8.6, K08D8.1, Y54B9A.1, bath-13, hsp-16.49, hsp-16.11, K05C4.7, clec-115, K09B11.4, hsp-16.1, T11F9.22, T11F9.14, T22B7.8, H11E01.2, pash-1, F33H12.1,
spp-9, swsn-3, srlf-19, Y77E11A.16, gnrr-2, hmr-1, Y48D7A.1, K08C9.6, Y55F3BR.1, F13C5.1, srbc-20, Y43F8B.7, rrc-1, sao-1, algn-13, R10D12.13, pqn-90, smg-2, haf-6, tre-1, dad-1, nhr-170, C54E10.11, R148.3, sas-5,
piit-1, srh-284, F21C10.10, C08G5.6, test-1, Y23H5B.3, nud-2, R11A5.3, cest-9.2, cest-8, sig-7, F22F1.2, npr-37, F09C6.15, scl-21, tmem-189, clpr-4, clpr-3, nhr-265, W03B1.3, pho-14, hxk-2, cdk-9, R02F11.1, F19B6.3,
vwa-8, F11C1.1, F37B4.15, plrg-1, dbd-19, sru-24, mtss-1, mig-22, ccdc-47, pqn-94, tasp-1, rnf-113, K01G5.10, krr-1, gei-6, dnj-13, Y37B11A.3, F52D1.2, F39E9.14, K07E3.1, math-33, erfa-3, gly-13, B0416.7, B0379.1,
cls-2, Y54G2A.10, R107.5, F56C3.1, cya-2, hst-3.1, Y60A3A.23, fbxc-44, C16A11.2, srh-246, F54D5.9, coa-4, hsp-16.41, hsp-16.2, uba-5, clec-53, C05D9.4, usp-4, crb-3, Y110A2AL.6, str-268, cpf-2, slc-17.6, scrm-6, pvf-1,
Y39A3CL.7, rpn-3, ins-19, hsp-110, frm-5.2, arf-6, Y116A8C.9, nhr-59, srd-68, irld-17, agns-1, tent-5, cpz-1, Y71A12B.8, rtfo-1, K09G1.1, C36C9.6, dyf-13, C09B9.7, acr-18, cpr-3, C45H4.21, pgap-1, ima-1, dvc-1,
sre-55, vamp-8, fbxa-221, fbxb-106, nurf-1, Y113G7B.11, Y59C2A.3, otpl-1, Y69A2AR.1, C08A9.3, csb-1, aakb-2, Y47D3A.14, npp-8, faxc-2, dys-1, Y105C5A.1273, nhr-212, rpn-7, F49C12.9, nhr-163, cfz-2, pqn-78, srg-10, bam-2,
R11G10.3, T08B1.1, C03B8.3, cyp-42A1, his-18, his-17, frpr-13, fut-4, K12H6.10, F28F9.3, F41H10.3, gst-18, gst-17, T09F3.2, sld-5, Y113G7B.15, twk-46, T13G4.4, spn-4, mel-46, hil-2, R12G8.1, tbg-1, rpac-19, syg-2,
sra-30, Y49F6B.19, his-9, his-26, his-25, his-14, his-13, his-10, hmp-1, spt-16, rnp-6, rde-10, elk-2, klp-18, pot-3, srj-38, hsp-1, Y75B12A.2, ubr-4, ssb-1, srd-66, W01A11.1, F58G11.4, col-110, wago-10,
F44E7.5, clc-24, meg-4, spe-39, him-17, let-504, Y71A12B.12, srrt-1, C36C9.12, C36C9.11, rrsr-1, C49A1.10, clec-238, pqn-59, pars-2, clec-12, hch-1, Y62F5A.9, K12H6.9, K12H6.4, dpy-21, lsy-13, znf-207, cogc-2, str-52,
M01H9.5, srg-28, ZK809.1, F28A10.5, Y60C6A.3, Y60C6A.2, Y60C6A.1, his-2, his-1, clec-82, ZC262.4, spd-5, npp-6, his-6, his-5, cytb-5.1, acdh-2, Y43F8B.29, tos-1, let-413, chtl-1, tsp-8, Y105C5A.10, cox-14, Y70G10A.4,
fbxa-219, act-4, Y51A2A.6, rab-19, Y62E10A.23, Y62E10A.20, nhr-130, mrpl-39, gly-7, nspe-3, nspe-2, xbx-4, C23H5.8, srbc-60, srbc-59, irld-50, him-5, dot-1.3, rgs-8.2, ttr-50, bris-1, W04A4.6, irld-48, acs-13, nhr-84,
ife-3, B0348.10, mrps-34, cisd-3.1, ZK1248.17, H41C03.3, Y54E5A.5, ttr-57, ril-1, hda-1, F46B3.23, Y51A2D.18, his-39, Y53F4A.2, his-65, his-57, his-47, rps-28, Y41D4B.4, ran-3, C26D10.3, Y6B3B.1, C09F9.2, glb-33, pqn-79,
pqn-76, egl-30, clec-264, ndua-1, F31D4.5, C53H9.4, wdr-4, Y39F10C.3, oac-51, Y47H10A.4, C17C3.1, F19B10.13, hsp-12.3, K09E9.3, F38E11.9, asp-19, hmbx-1, ptc-1, C36E8.6, his-48, Y38E10A.1, clec-196, Y52B11B.1, W07G1.1, kola-4,
C33A12.4, C33A12.3, rpl-14, cnc-10, spcs-2, mrg-1, srh-19, F55B11.5, hlh-2, F42C5.5, Y18H1A.15, BE10.5, BE10.3, C01F1.5, miz-1, Y116A8B.4, mog-5, Y70C5C.1, fbxl-3, mnr-1, wht-8, ubc-12, tbx-34, rbm-3.2, rbm-3.1,
lit-1, dlst-1, rol-1, C09B8.4, F54D10.5, hmg-1.1, nssp-13, F59D12.3, C34B4.5, nsph-3.1, mip-2, Y57G11C.1130, his-54, his-53, his-52, his-51, his-22, his-21, his-20, his-19, C26B9.3, nhr-35, fkb-1, R09E12.9, smrn-1
